# NNAT

Organism: Homo sapiens
Source: miEAA, miRTarBase mature

microRNAs (2):
- hsa-miR-198
- hsa-miR-708-5p
